Organism: Mus musculus
Source: Gene Ontology annotations
Aspect: biological process
Evidence codes: IDA direct assay

Genes annotated directly (1):
- Casq2 (calsequestrin 2): involved in, IDA PMID:21063088

Further genes annotated to more specific terms (2):
Kcne3, Rnf207

GO term: regulation of membrane repolarization during ventricular cardiac muscle cell action potential
Any process that modulates the frequency, rate or extent of membrane repolarization during ventricular cardiac muscle cell action potential.
Identifier: GO:1905024
Parent terms: is a regulation of ventricular cardiac muscle cell membrane repolarization; is a regulation of membrane repolarization during cardiac muscle cell action potential
Regulates: regulates membrane repolarization during ventricular cardiac muscle cell action potential
Child terms with annotated genes: negative regulation of membrane repolarization during ventricular cardiac muscle cell action potential (1); positive regulation of membrane repolarization during ventricular cardiac muscle cell action potential (1)
